Organism: Mus musculus
Source: MSigDB 2026.2.Mm, GO biological process

Members (18):
- Dlg4 (discs large MAGUK scaffold protein 4)
- Nlgn3 (neuroligin 3)
- Cnih2 (cornichon family AMPA receptor auxiliary protein 2)
- Rasgrf1 (RAS protein-specific guanine nucleotide-releasing factor 1)
- Rph3a (rabphilin 3A)
- Rasgrf2 (RAS protein-specific guanine nucleotide-releasing factor 2)
- Park7 (Parkinson disease (autosomal recessive, early onset) 7)
- Dapk1 (death associated protein kinase 1)
- Cfl1 (cofilin 1, non-muscle)
- Pink1 (PTEN induced putative kinase 1)
- Crh (corticotropin releasing hormone)
- Rgs9 (regulator of G-protein signaling 9)
- Crhbp (corticotropin releasing hormone binding protein)
- Nlgn1 (neuroligin 1)
- Reln (reelin)
- Grin2a (glutamate receptor, ionotropic, NMDA2A (epsilon 1))
- Ppargc1a (peroxisome proliferative activated receptor, gamma, coactivator 1 alpha)
- Oprm1 (opioid receptor, mu 1)

Gene list: GOBP_REGULATION_OF_NMDA_RECEPTOR_ACTIVITY
regulation of NMDA receptor activity
Exact source: GO:2000310
